Phenotype: liver inflammation
Species: Mus musculus
Database: Mouse Genome Informatics, Mammalian Phenotype annotations of single-gene genotypes
Description: local accumulation of fluid, plasma proteins, and leukocytes in the liver
Identifier: MP:0001860
Synonyms: hepatic inflammation; hepatitis
Parent terms: is a abnormal liver physiology; is a increased inflammatory response
Child terms with annotated genes: chronic liver inflammation (7)

Genes whose perturbation gives this phenotype (147):
- Xcl1 (chemokine (C motif) ligand 1): Xcl1<tm1.1Dnax>/Xcl1<tm1.1Dnax> PMID:21300913
- Retnlb (resistin like beta): Retnlb<tm1Lex>/Retnlb<tm1Lex> PMID:27397737
- Fbxl4 (F-box and leucine-rich repeat protein 4): Fbxl4<tm1.2Lrsn>/Fbxl4<tm1.2Lrsn> PMID:32525278
- Il6ra (interleukin 6 receptor, alpha): Il6ra<tm1.2Jcbr>/Il6ra<tm1.2Jcbr> PMID:23954788
- Jund (jun D proto-oncogene, AP-1 transcription factor subunit): Jund<tm1Mya>/Jund<tm1Mya> PMID:11106750
- Slc43a2 (solute carrier family 43, member 2): Slc43a2<Gt(258C1)Cmhd>/Slc43a2<Gt(258C1)Cmhd> PMID:25480797
- Tank (TRAF family member-associated Nf-kappa B activator): Tank<tm1Aki>/Tank<tm1Aki> PMID:19668221
- Lgals3 (lectin, galactose binding, soluble 3): Lgals3<tm1Ftl>/Lgals3<tm1Ftl> PMID:18637146
- Klrc1 (killer cell lectin-like receptor subfamily C, member 1): Klrc1<tm1Mmka>/Klrc1<tm1Mmka> PMID:25251060
- Serpinc1 (serine (or cysteine) peptidase inhibitor, clade C (antithrombin), member 1): Serpinc1<tm1Dwr>/Serpinc1<tm1Dwr> PMID:14592998
- Phyh (phytanoyl-CoA hydroxylase): Phyh<tm1Safe>/Phyh<tm1Safe> PMID:19004801
- Il12rb2 (interleukin 12 receptor, beta 2): Il12rb2<tm1Jm>/Il12rb2<tm1Jm> PMID:16081683
- Slc25a17 (solute carrier family 25 (mitochondrial carrier, peroxisomal membrane protein), member 17): Slc25a17<Gt(XB686)Byg>/Slc25a17<Gt(XB686)Byg> PMID:32266253
- Mir122 (microRNA 122): Mir122<tm1.1Kgh>/Mir122<tm1.1Kgh> PMID:22820288; Mir122<tm1.1Apts>/Mir122<tm1.1Apts> PMID:22820290
- Upk1a (uroplakin 1A): Upk1a<em2Mgef>/Upk1a<em2Mgef> PMID:36042152
- Lect2 (leukocyte cell-derived chemotaxin 2): Lect2<tm1Ymg>/Lect2<tm1Ymg> PMID:15210819
- Ptprc (protein tyrosine phosphatase receptor type C): Ptprc<tm1Weis>/Ptprc<tm1Weis> PMID:19299707
- Tnfsf10 (tumor necrosis factor (ligand) superfamily, member 10): Tnfsf10<tm1Mjs>/Tnfsf10<tm1Mjs> PMID:14702109
- Coxfa4l3 (cytochrome c oxidase associated subunit FA4L3): AA467197<em1Nyam>/AA467197<em1Nyam> PMID:38296961
- Il2rb (interleukin 2 receptor, beta chain): Il2rb<tm1Mak>/Il2rb<tm1Mak> PMID:12196288
- Bcl6 (B cell leukemia/lymphoma 6): Bcl6<tm1Rdf>/Bcl6<tm1Rdf> PMID:9171827; Bcl6<tm2Rdf>/Bcl6<tm2Rdf> PMID:9171827
- Il22 (interleukin 22): Il22<tm1Flv>/Il22<tm1Flv> PMID:17919941
- Entpd5 (ectonucleoside triphosphate diphosphohydrolase 5): Entpd5<tm1Rre>/Entpd5<tm1Rre> PMID:19176496
- Zfp36 (zinc finger protein 36): Zfp36<tm1Pjb>/Zfp36<tm1Pjb> PMID:8630730
- Nr1h4 (nuclear receptor subfamily 1, group H, member 4): Nr1h4<tm1Gonz>/Nr1h4<tm1Gonz> PMID:17283114; Nr1h4<tm1.1Mbj>/Nr1h4<tm1.1Mbj> PMID:23700488
- C9orf72 (C9orf72, member of C9orf72-SMCR8 complex): C9orf72<tm1.1Eggn>/C9orf72<tm1.1Eggn> PMID:27412785
- Tnfrsf13b (tumor necrosis factor receptor superfamily, member 13b): Tnfrsf13b<tm1Vmd>/Tnfrsf13b<tm1Vmd> PMID:12594954
- C3 (complement component 3): C3<tm1Crr>/C3<tm1Crr> PMID:8524789
- Nlrp1a (NLR family, pyrin domain containing 1A): Nlrp1a<Neut1>/Nlrp1a<+> PMID:23219391; Nlrp1a<Neut1>/Nlrp1a<Neut1> PMID:23219391
- Man2a1 (mannosidase 2, alpha 1): Man2a1<tm1Jxm>/Man2a1<tm1Jxm> PMID:11158608
- Lrp6 (low density lipoprotein receptor-related protein 6): Lrp6<tm1Arma>/Lrp6<tm1Arma> PMID:25917329
- Socs2 (suppressor of cytokine signaling 2): Socs2<tm1Wehi>/Socs2<tm1Wehi> PMID:22562833
- Sod1 (superoxide dismutase 1, soluble): Sod1<m1H>/Sod1<m1H> PMID:25468678
- Tgfb1 (transforming growth factor, beta 1): Tgfb1<tm1Doe>/Tgfb1<tm1Doe> PMID:1436033; Tgfb1<tm1Doe>/Tgfb1<tm1Doe> PMID:11342667; Tgfb1<tm1Jmu>/Tgfb1<tm1Jmu> PMID:17353357
- Mta2 (metastasis-associated gene family, member 2): Mta2<tm1.1Yzha>/Mta2<tm1.1Yzha> PMID:18353770
- Tlr4 (toll-like receptor 4): Tlr4<Lps-d>/Tlr4<Lps-d> PMID:16118350
- Faim (Fas apoptotic inhibitory molecule): Faim<tm1Kplm>/Faim<tm1Kplm> PMID:19300454
- Sirt7 (sirtuin 7): Sirt7<tm1Fwa>/Sirt7<tm1Fwa> PMID:24210820
- Pygl (liver glycogen phosphorylase): Pygl<tm1a(KOMP)Wtsi>/Pygl<tm1a(KOMP)Wtsi> PMID:31701076
- Mefv (Mediterranean fever): Mefv<tm5.1(MEFV)Chae>/Mefv<tm5.1(MEFV)Chae> PMID:21600797
- Glmp (glycosylated lysosomal membrane protein): Glmp<Gt(P084H04)Wrst>/Glmp<Gt(P084H04)Wrst> PMID:24487409; Glmp<tm1Lex>/Glmp<tm1Lex>
- Arih2 (ariadne RBR E3 ubiquitin protein ligase 2): Arih2<tm1Mak>/Arih2<tm1Mak> PMID:23179078
- Nfkb2 (nuclear factor of kappa light polypeptide gene enhancer in B cells 2, p49/p100): Nfkb2<Lym1>/Nfkb2<+> PMID:18025196; Nfkb2<Lym1>/Nfkb2<Lym1> PMID:18025196
- Agpat2 (1-acylglycerol-3-phosphate O-acyltransferase 2): Agpat2<Gt(OST438470)Lex>/Agpat2<Gt(OST438470)Lex> PMID:21051554
- Rela (Rela proto-oncogene, NFKB subunit): Rela<tm2.1Gho>/Rela<tm2.1Gho> PMID:20713516
- Galt (galactose-1-phosphate uridyl transferase): Galt<Gt(E285B04)Wrst>/Galt<Gt(E285B04)Wrst> PMID:24549051
- Il4ra (interleukin 4 receptor, alpha): Il4ra<tm1Fbb>/Il4ra<tm1Fbb> PMID:15142530
- Golm1 (golgi membrane protein 1): Golm1<Gt(KST273)Byg>/Golm1<Gt(KST273)Byg> PMID:18830387
- Cyp2c70 (cytochrome P450, family 2, subfamily c, polypeptide 70): Cyp2c70<em1Utr>/Cyp2c70<em1Utr> PMID:31645370; Cyp2c70<em1Sjka>/Cyp2c70<em1Sjka> PMID:35934110
- Gstz1 (glutathione transferase zeta 1 (maleylacetoacetate isomerase)): Gstz1<tm1Pgb>/Gstz1<tm1Pgb> PMID:15277241
- Hmox1 (heme oxygenase 1): Hmox1<tm1Poss>/Hmox1<tm1Poss> PMID:9380735; Hmox1<tm1.2Gkl>/Hmox1<tm1.2Gkl> PMID:19398754
- Bin3 (bridging integrator 3): Bin3<tm1Gcp>/Bin3<tm1Gcp> PMID:18339847
- Timp3 (tissue inhibitor of metalloproteinase 3): Timp3<tm1Rkho>/Timp3<tm1Rkho> PMID:15322543
- Fasl (Fas ligand): Fasl<gld>/Fasl<gld> PMID:16118350
- Habp2 (hyaluronic acid binding protein 2): Habp2<tm1Lex>/Habp2<tm1Lex> PMID:22989567
- Nfe2l2 (nuclear factor, erythroid derived 2, like 2): Nfe2l2<tm1Mym>/Nfe2l2<tm1Mym> PMID:18395094
- Gpr132 (G protein-coupled receptor 132): Gpr132<tm1Witt>/Gpr132<tm1Witt> PMID:11371358
- Aldob (aldolase B, fructose-bisphosphate): Aldob<tm1(KOMP)Vlcg>/Aldob<tm1(KOMP)Vlcg> PMID:25637246
- Acox1 (acyl-Coenzyme A oxidase 1, palmitoyl): Acox1<lampe1>/Acox1<lampe1> PMID:21760938
- Ccr2 (C-C motif chemokine receptor 2): Ccr2<tm1Brv>/Ccr2<tm1Brv> PMID:9362535
- C4b (complement C4B): C4b<tm1Crr>/C4b<tm1Crr> PMID:8524789
- E2f2 (E2F transcription factor 2): E2f2<tm1Zubi>/E2f2<tm1Zubi> PMID:11754817
- Pecam1 (platelet/endothelial cell adhesion molecule 1): Pecam1<tm1Mak>/Pecam1<tm1Mak> PMID:15632011
- Metrnl (meteorin, glial cell differentiation regulator-like): Metrnl<tm1d(KOMP)Wtsi>/Metrnl<tm1d(KOMP)Wtsi> PMID:30464051
- Unc93b1 (unc-93 homolog B1, TLR signaling regulator): Unc93b1<tm1.1Kmiy>/Unc93b1<tm1.1Kmiy> PMID:21683627
- Prf1 (perforin 1 (pore forming protein)): Prf1<tm1Sdz>/Prf1<tm1Sdz> PMID:15069016
- Rc3h1 (RING CCCH (C3H) domains 1): Rc3h1<san>/Rc3h1<san> PMID:15917799
- Pex7 (peroxisomal biogenesis factor 7): Pex7<tm1Nbra>/Pex7<tm1Nbra> PMID:20060764
- Scp2 (sterol carrier protein 2, liver): Scp2<tm1Kier>/Scp2<tm1Kier> PMID:17068117
- Amfr (autocrine motility factor receptor): Amfr<Gt(IST12797A11)Tigm>/Amfr<Gt(IST12797A11)Tigm> PMID:25789613
- Cys1 (cystin 1): Cys1<cpk>/Cys1<cpk> PMID:17148658
- Chd2 (chromodomain helicase DNA binding protein 2): Chd2<Gt(RRBO46)Byg>/Chd2<+> PMID:16810678
- Cbs (cystathionine beta-synthase): Cbs<tm1Unc>/Cbs<tm1Unc> PMID:15887121
- Trp53 (transformation related protein 53): Trp53<tm1.2Awbr>/Trp53<tm1.2Awbr> PMID:21411755; Trp53<tm1.2Awbr>/Trp53<+> PMID:21411755
- Foxp3 (forkhead box P3): Foxp3<sf>/Y PMID:2053595; Foxp3<tm1.1Ayr>/Foxp3<tm1.1Ayr> PMID:17136045; Foxp3<tm3(HBEGF/GFP)Ayr>/Foxp3<tm3(HBEGF/GFP)Ayr> PMID:17136045; 2 more
- Ppia (peptidylprolyl isomerase A): Ppia<tm1Lubn>/Ppia<tm1Lubn> PMID:15308100
- Relb (Relb proto-oncogene, NFKB subunit): Relb<tm1Brv>/Relb<tm1Brv> PMID:7834753; Relb<Tg(H2-K1/GH1)106Bri>/Relb<Tg(H2-K1/GH1)106Bri> PMID:1443055; Relb<shep>/Relb<shep>
- Pon3 (paraoxonase 3): Pon3<tm1Dmsh>/Pon3<tm1Dmsh> PMID:25477283
- Fah (fumarylacetoacetate hydrolase): Fah<tm1Mgo>/Fah<tm1Mgo> PMID:7545495
- Tcra-J (T cell receptor alpha, joining region): Tcra-J<tm1Tgi>/Tcra-J<tm1Tgi> PMID:16118350; Tcra-J<tm1Tgi>/Tcra-J<tm1Tgi> PMID:14578850
- Nfkb1 (nuclear factor of kappa light polypeptide gene enhancer in B cells 1, p105): Nfkb1<tm1Brv>/Nfkb1<tm1Brv> PMID:9529315
- Abcb4 (ATP-binding cassette, sub-family B member 4): Abcb4<tm1Bor>/Abcb4<tm1Bor> PMID:8106172; Abcb4<tm1Bor>/Abcb4<tm1Bor> PMID:21292027
- Mc4r (melanocortin 4 receptor): Mc4r<tm1Lowl>/Mc4r<tm1Lowl> PMID:21906580; Mc4r<tm1Matsu>/Mc4r<tm1Matsu> PMID:31990961
- Il2 (interleukin 2): Il2<tm1Hor>/Il2<tm1Hor> PMID:7489743
- Dtx1 (deltex 1, E3 ubiquitin ligase): Dtx1<tm1.2Mzl>/Dtx1<tm1.2Mzl> PMID:19592273
- F2rl1 (F2R like trypsin receptor 1): F2rl1<tm1Wrf>/F2rl1<tm1Wrf> PMID:16260585
- Mpzl3 (myelin protein zero-like 3): Mpzl3<rc>/Mpzl3<rc> PMID:15482472
- Lat (linker for activation of T cells): Lat<tm1.1Mal>/Lat<tm1.1Mal> PMID:16887989
- Lepr (leptin receptor): Lepr<db>/Lepr<db> PMID:17023554; Lepr<db>/Lepr<db> PMID:22118645
- Dusp22 (dual specificity phosphatase 22): Dusp22<tm1Tht>/Dusp22<tm1Tht> PMID:24714587
- Tet2 (tet methylcytosine dioxygenase 2): Tet2<Gt(AN0709)Wtsi>/Tet2<Gt(AN0709)Wtsi> PMID:21723201; Tet2<Gt(AN0709)Wtsi>/Tet2<+> PMID:21723201
- Pex1 (peroxisomal biogenesis factor 1): Pex1<tm1.1Hrw>/Pex1<tm1.1Hrw> PMID:31207289
- Rhbdd3 (rhomboid domain containing 3): Rhbdd3<tm1Caox>/Rhbdd3<tm1Caox> PMID:23610400
- Acox2 (acyl-Coenzyme A oxidase 2, branched chain): Acox2<em1Jynz>/Acox2<em1Jynz> PMID:35351852
- Adm2 (adrenomedullin 2): Adm2<em1Zhan>/Adm2<em1Zhan> PMID:29980671
- Tlr7 (toll-like receptor 7): Tlr7<em2Anu>/Tlr7<em2Anu> PMID:35477763; Tlr7<em2Anu>/Y PMID:35477763
- Efs (embryonal Fyn-associated substrate): Efs<tm1Kale>/Efs<tm1Kale> PMID:16314525
- Aire (autoimmune regulator): Aire<tm1Pltn>/Aire<tm1Pltn> PMID:11854172; Aire<tm1.1Doi>/Aire<tm1.1Doi> PMID:16172259; Aire<tm1Pltn>/Aire<tm1Pltn> PMID:16709926
- Tk1 (thymidine kinase 1): Tk1<tm1Vnd>/Tk1<tm1Vnd> PMID:12559842
- Fcgr2b (Fc receptor, IgG, low affinity IIb): Fcgr2b<tm1Ttk>/Fcgr2b<tm1Ttk> PMID:10981970
- Mug1 (murinoglobulin 1): Mug1<tm1Vln>/Mug1<tm1Vln> PMID:10487856
- Sox17 (SRY (sex determining region Y)-box 17): Sox17<tm1Ysk>/Sox17<+> PMID:23293295
- Msmp (microseminoprotein, prostate associated): Msmp<em1Jzx>/Msmp<em1Jzx> PMID:31813573
- Sidt2 (SID1 transmembrane family, member 2): Sidt2<tm1.1Hzha>/Sidt2<tm1.1Hzha> PMID:27233614
- Krt18 (keratin 18): Krt18<tm1Tmm>/Krt18<tm1Tmm> PMID:27689336; Krt18<tm1Tmm>/Krt18<+> PMID:27689336
- Mat1a (methionine adenosyltransferase 1A): Mat1a<tm1Jmm>/Mat1a<tm1Jmm> PMID:11320206
- Tnfaip8l2 (tumor necrosis factor, alpha-induced protein 8-like 2): Tnfaip8l2<tm1Yhcn>/Tnfaip8l2<tm1Yhcn> PMID:18455983
- Orm2 (orosomucoid 2): Orm2<em1Bcgen>/Orm2<em1Bcgen> PMID:36050503
- Lep (leptin): Lep<ob>/Lep<ob> PMID:17023554; Lep<ob>/Lep<ob> PMID:22118645
- Sirt3 (sirtuin 3): Sirt3<tm1.1Fwa>/Sirt3<tm1.1Fwa> PMID:21856199
- Tnfrsf1a (tumor necrosis factor receptor superfamily, member 1a): Tnfrsf1a<tm1.1Gkl>/Tnfrsf1a<tm1.1Gkl> PMID:15289505; Tnfrsf1a<tm1.1Gkl>/Tnfrsf1a<+> PMID:15289505
- Akap12 (A kinase anchor protein 12): Akap12<tm1Ihg>/Akap12<tm1Ihg> PMID:18593908
- Rnf139 (ring finger protein 139): Rnf139<tm1(KOMP)Wtsi>/Rnf139<tm1(KOMP)Wtsi> PMID:26319415
- Lig4 (ligase IV, DNA, ATP-dependent): Lig4<tm2.1Fwa>/Lig4<tm2.1Fwa> PMID:20133615
- Uaca (uveal autoantigen with coiled-coil domains and ankyrin repeats): Uaca<tm1Kiy>/Uaca<tm1Kiy> PMID:19637241
- Cyp2c29 (cytochrome P450, family 2, subfamily c, polypeptide 29): Cyp2c<tm1104Arte>/Cyp2c<tm1104Arte> PMID:22918969; Cyp2c<tm1897.1(Alb-CYP2C9)Arte>/Cyp2c<tm1897.1(Alb-CYP2C9)Arte> PMID:22918969
- Gba1 (glucosylceramidase beta 1): Gba1<tm1Rlp>/Gba1<tm1Rlp> PMID:11994410
- Fhip2b (FHF complex subunit HOOK interacting protein 2B): Fhip2b<em1Wwan>/Fhip2b<em1Wwan> PMID:32289885
- Lyn (Lyn proto-oncogene, Src family tyrosine kinase): Lyn<tm1Sor>/Lyn<tm1Sor> PMID:19150426; Lyn<weeb>/Lyn<weeb> PMID:19150426
- Ifng (interferon gamma): Ifng<tm1Yiw>/Ifng<tm1Yiw> PMID:9765476
- Ces2a (carboxylesterase 2A): Ces2a<tm1(KOMP)Vlcg>/Ces2a<tm1(KOMP)Vlcg> PMID:37059417
- Igfbp1 (insulin-like growth factor binding protein 1): Igfbp1<tm1Taub>/Igfbp1<tm1Taub> PMID:12511596
- Hsd17b13 (hydroxysteroid (17-beta) dehydrogenase 13): Hsd17b13<tm1Lex>/Hsd17b13<tm1Lex> PMID:29401633
- Egr1 (early growth response 1): Egr1<tm1Jmi>/Egr1<tm1Jmi> PMID:17916644
- Plaur (plasminogen activator, urokinase receptor): Plaur<tm1Jld>/Plaur<tm1Jld> PMID:20466854
- Proc (protein C): Proc<tm1Fjc>/Proc<tm1Fjc> PMID:9788960
- Pgrmc1 (progesterone receptor membrane component 1): Pgrmc1<em1Ejho>/Pgrmc1<em1Ejho> PMID:30356113
- Sh3bp2 (SH3-domain binding protein 2): Sh3bp2<tm1Bjro>/Sh3bp2<tm1Bjro> PMID:17218256
- Ctsl (cathepsin L): Ctsl<nkt>/Ctsl<nkt> PMID:10199917
- Lta (lymphotoxin A): Lta<hlb382>/Lta<hlb382> PMID:18384745
- Tnfaip3 (tumor necrosis factor, alpha-induced protein 3): Tnfaip3<tm1Ama>/Tnfaip3<tm1Ama> PMID:11009421
- Clec4g (C-type lectin domain family 4, member g): Clec4g<tm1.1Fhe>/Clec4g<tm1.1Fhe> PMID:19632227
- Pzp2 (PZP alpha-2-macroglobulin like 2): Pzp<tm1Vln>/Pzp<tm1Vln> PMID:10487856
- Ttc7 (tetratricopeptide repeat domain 7): Ttc7<fsn-Jic>/Ttc7<fsn-Jic> PMID:16093647
- Bcs1l (BCS1 homolog, ubiquinol-cytochrome c reductase complex chaperone): Bcs1l<tm1.1Levp>/Bcs1l<tm1.1Levp> PMID:28424480
- Lpo (lactoperoxidase): Lpo<em1Zlu>/Lpo<em1Zlu> PMID:34127712
- Scara5 (scavenger receptor class A, member 5): Scara5<tm1Ktry>/Scara5<tm1Ktry> PMID:23499552
- Map3k14 (mitogen-activated protein kinase kinase kinase 14): Map3k14<aly>/Map3k14<aly> PMID:9620319
- Prkdc (protein kinase, DNA activated, catalytic polypeptide): Prkdc<hanky>/Prkdc<hanky>
- Zfp871 (zinc finger protein 871): Zfp871<tm1a(EUCOMM)Wtsi>/Zfp871<+> PMID:34257081
- Cd44 (CD44 antigen): Cd44<tm1Mak>/Cd44<tm1Mak> PMID:11342603
- Ldlr (low density lipoprotein receptor): Ldlr<tm1Her>/Ldlr<tm1Her> PMID:21690266
- Plau (plasminogen activator, urokinase): Plau<tm1.1Bug>/Plau<tm1.1Bug> PMID:20466854; Plau<tm1Mlg>/Plau<tm1Mlg> PMID:20466854
- Socs1 (suppressor of cytokine signaling 1): Socs1<tm1Wehi>/Socs1<tm1Wehi> PMID:9826711; Socs1<tm1Kish>/Socs1<tm1Kish> PMID:11371356; Socs1<tm2Wehi>/Socs1<tm2Wehi> PMID:11606785
- Abcg2 (ATP binding cassette subfamily G member 2 (Junior blood group)): Abcg2<tm1.1Ssf>/Abcg2<tm1.1Ssf> PMID:23954234
- Cebpa (CCAAT/enhancer binding protein alpha): Cebpa<tm8.1Nerl>/Cebpa<tm8.1Nerl> PMID:18394553
- Nckap1l (NCK associated protein 1 like): Nckap1l<m1Iri>/Nckap1l<m1Iri> PMID:19015308

Further genes annotated to more specific terms (6):
Fdxr Pip4k2c Ifih1 Slc19a3 Ncoa5 Inha
